Compound: OARV-771
Species: Homo sapiens
Database: Probes & Drugs

Targets (4):
- BRD2 (bromodomain containing 2): cellular pActivity 8.89
- BRD3 (bromodomain containing 3): cellular pActivity 8.4
- BRD4 (bromodomain containing 4): biochemical pActivity 8.14
- VHL (von Hippel-Lindau tumor suppressor): biochemical pActivity 8.14
